Organism: Homo sapiens
Source: Enrichr library Jensen TISSUES
Set type: genes or proteins expressed in a tissue or cell type
Resource: http://tissues.jensenlab.org/

Genes (12):
28S, ABI1, APBB1IP, CD2BP2, CLIC4, MEG3, NAV1, NAV2, PGK1, PIGV, RAPH1, RNASE13

Gene list: Excretory_canal
